# branching involved in ureteric bud morphogenesis

Organism: Xenopus laevis
Source: Gene Ontology annotations
Aspect: biological process
Evidence codes: ISS sequence or structural similarity

The process in which the branching structure of the ureteric bud is generated and organized. The ureteric bud is an epithelial tube that grows out from the metanephric duct. The bud elongates and branches to give rise to the ureter and kidney collecting tubules.

Genes annotated directly (2):
- gdnf.L (glial cell derived neurotrophic factor L homeolog): acts upstream of or within, ISS
- tcf21.L (transcription factor 21 L homeolog): acts upstream of or within, ISS

Further genes annotated to more specific terms (1):
- fgf1.L (fibroblast growth factor 1 L homeolog)

Identifier: GO:0001658
Synonyms: ureteric bud branching
Parent terms: is a branching morphogenesis of an epithelial tube; part of ureteric bud morphogenesis
Child terms with annotated genes: branch elongation involved in ureteric bud branching (1)
